Organism: Rattus norvegicus
Source: Gene Ontology annotations
Aspect: biological process
Evidence codes: ISS sequence or structural similarity

Genes annotated directly (1):
- Ptpn2 (protein tyrosine phosphatase, non-receptor type 2): involved in, ISS

GO term: negative regulation of tyrosine phosphorylation of STAT protein
Any process that stops, prevents, or reduces the frequency, rate or extent of the introduction of a phosphate group to a tyrosine residue of a STAT (Signal Transducer and Activator of Transcription) protein.
Identifier: GO:0042532
Synonyms: down regulation of tyrosine phosphorylation of STAT protein; down-regulation of tyrosine phosphorylation of STAT protein; downregulation of tyrosine phosphorylation of STAT protein
Parent terms: is a regulation of tyrosine phosphorylation of STAT protein; is a negative regulation of receptor signaling pathway via JAK-STAT; is a negative regulation of peptidyl-tyrosine phosphorylation
Regulates: negatively regulates tyrosine phosphorylation of STAT protein
